Organism: Danio rerio
Source: Gene Ontology annotations
Aspect: biological process
Evidence codes: ISS sequence or structural similarity

Genes annotated directly (1):
- alkbh5 (alkB homolog 5, RNA demethylase): acts upstream of or within, ISS

GO term: regulation of mRNA export from nucleus
Any process that modulates the frequency, rate or extent of the directed movement of mRNA from the nucleus to the cytoplasm.
Identifier: GO:0010793
Parent terms: is a regulation of RNA export from nucleus; is a regulation of ribonucleoprotein complex localization
Regulates: regulates mRNA export from nucleus
